Compound: nadolol
Species: Homo sapiens
Database: DSigDB
Evidence: PubChem bioassay activity

Targets (7):
- ABCB1 (ATP binding cassette subfamily B member 1)
- ARRB1 (arrestin beta 1)
- CDC25B (cell division cycle 25B)
- NPY1R (neuropeptide Y receptor Y1)
- NPY2R (neuropeptide Y receptor Y2)
- PAFAH1B3 (platelet activating factor acetylhydrolase 1b catalytic subunit 3)
- PTBP1 (polypyrimidine tract binding protein 1)
